Disease: hypochromic microcytic anemia
Species: Rattus norvegicus
Database: Alliance of Genome Resources disease annotations
Description: A microcytic anemia characterized by paler than normal blood cells.
Identifier: DOID:0050642
Parent terms: is a microcytic anemia; is a hypochromic anemia
Child terms with annotated genes: sideroblastic anemia 1 (1); iron deficiency anemia (23)
Evidence codes: IEA electronic annotation

Associated genes (1):
- Tnf (tumor necrosis factor): implicated via orthology, IEA based on TNF (Hsa)

Further genes annotated to more specific terms (23):
- Alas2 (5'-aminolevulinate synthase 2)
- App (amyloid beta precursor protein)
- Atp7a (ATPase copper transporting alpha)
- C1qa (complement C1q A chain)
- Crp (C-reactive protein)
- Cst3 (cystatin C)
- Fn1 (fibronectin 1)
- Gpx1 (glutathione peroxidase 1)
- Gsr (glutathione-disulfide reductase)
- Hamp (hepcidin antimicrobial peptide)
- Hfe (homeostatic iron regulator)
- Hp (haptoglobin)
- Il6 (interleukin 6)
- Ireb2 (iron responsive element binding protein 2)
- Itga2 (integrin subunit alpha 2)
- Kat5 (lysine acetyltransferase 5)
- Mb (myoglobin)
- Pon1 (paraoxonase 1)
- Slc11a2 (solute carrier family 11 member 2)
- Slc40a1 (solute carrier family 40 member 1)
- Slc4a1 (solute carrier family 4 member 1 (Diego blood group))
- Tf (transferrin)
- Tfrc (transferrin receptor)
